Compound: Dovitinib
Species: Homo sapiens
Database: DSigDB
Evidence: PubChem bioassay activity

Targets (4):
- KIT (KIT proto-oncogene, receptor tyrosine kinase): 3.1 uM; None 7.2 uM; None 7.5 uM
- PDGFRB (platelet derived growth factor receptor beta): 3.8 uM
- FLT3 (fms related receptor tyrosine kinase 3): 0.64 uM; None 3.6 uM; None 4.8 uM; None 5.2 uM
- MYLK3 (myosin light chain kinase 3): 2.0 uM
